# cardiospondylocarpofacial syndrome

Organism: Rattus norvegicus
Source: Rat Genome Database disease ontology annotations
Evidence codes: ISO sequence orthology

Genes annotated directly (1):
- Map3k7 (mitogen activated protein kinase kinase kinase 7): ISO from OMIM; ISO from ClinVar PMID:20186786; ISO PMID:27426734

Identifier: DOID:9000890
Synonyms: CSCF; Mitral regurgitation, conductive deafness, and fusion of cervical vertebrae and of carpal and tarsal bones
Parent terms: is a mitral valve insufficiency; is a Conductive Hearing Loss
